Organism: Homo sapiens
Source: ChEA3 tissue library, other lower GI
Content: genes co-expressed with the factor in samples of this tissue

Co-expressed genes (300):
PLEKHA1, GK5, OCLN, SECISBP2, ZNF33B, ZNF160, KIAA1217, CFLAR, HERC4, AVL9, RAB3IP, DDI2, MDM4, MTUS1, TTC17, PHKB, PCF11, DENND11, RNF19A, NDUFS1, SPAG9, PTCD3, ZNF789, ARFGEF1, ZFC3H1,
KDM7A, USP33, NSD3, RGPD6, SFT2D2, ZNG1A, PPP4R3A, N4BP2L2, TRPM7, RBL2, MARCHF6, TMEM245, ZNF33A, WDR11, AFTPH, ZNF224, NKTR, KTN1, SLC35F5, AFDN, NCBP3, DHX15, HERC2P9, DOP1A, ZNF440,
ZC3H11A, CEP95, NAIP, ZNF207, NPEPPS, USP47, ZDHHC21, TMEM181, DDHD2, FGD4, ZNF841, ZFP62, MYO6, ZSCAN30, WAPL, ZNF587B, GTF2I, GCNT2, ANKHD1, HEATR5B, AGO4, KBTBD2, IBTK, ZNF700, PKN2,
OGA, FNBP1L, IREB2, NR2C2, CHD2, SCAF11, NCKAP1, RBM39, SENP6, OGT, NHLRC2, AP1G1, GCC2, CACUL1, SLK, SMAD2, ZMYM6, ATAD2B, TRAPPC8, MYO5C, BMPR1A, ZKSCAN1, CEP43, SDR42E1, NUP50,
TBC1D12, GNAI3, CDK13, BKGD, SPG11, ZNF264, NIPBL, ENOSF1, KMT5B, C1GALT1, ALS2, UBR5, ZZZ3, TARBP1, SLC33A1, BRWD3, STAG2, CCNT2, SF3B1, RELCH, RAB21, DMTF1, PKP4, KHDC4, PATJ,
GPBP1, FAM135A, DOCK5, WWP1, FCHO2, GOLGA4, ZBTB37, SNX14, DLG1, FBXO9, ANKRD10, SLC11A2, OMA1, ARIH1, KDM3A, UBR2, CHD1, CAPN7, SON, RASA2, ETNK1, ZNF417, AGFG1, ATP2C1, PANK3,
SLC30A1, RICTOR, VPS54, BRAF, GAREM1, ALG13, MBTD1, MED13, INTS10, DENND4A, DYRK1A, NUP160, ZNF655, TPP2, VPS41, ELF1, HECTD1, USF3, PPIP5K2, ITPRID2, HP1BP3, SENP2, ABHD18, PHC3, ZSCAN29,
PLEKHH1, OTUD3, PIK3C2A, PUS10, PGM3, BRWD1, FRK, KANSL1L, EML4, AQR, SMAD4, LRIG2, ZNF141, ZC3H12C, CIPC, ITCH, SUCO, OTULIN, CLCN3, DNTTIP2, ZNF780B, CLASP2, CD46, PHF3, CARD8,
MKLN1, DENND4C, SMG1, RALGAPA1, SMCHD1, ZNF776, FAM111A, UBN2, ODF2L, RANBP2, ATXN7, MED13L, FNBP4, SP1, PTPN3, VPS36, CNOT6L, ZNF638, ATL2, UHRF2, NCOA2, ZNF397, TRIM2, CHUK, GDAP2,
PCM1, TPR, ACVR2B, SNX13, PPM1A, EIF5, SHTN1, SACM1L, UBA6, HOOK3, MPZL3, PRR14L, ABCB10, INO80D, PUM2, AFF1, NAA25, TBL1XR1, THAP12, ZNF189, ZNF75D, MON2, WDR33, TUT7, VPS13A,
RNF217, UBE3A, RESF1, UBE4A, CD47, SLC35D1, MRPL42, PPP6R3, JMJD1C, TYW5, MED23, MAP4K3, MFSD8, RC3H2, TMEM170A, ENTPD4, E2F5, RUFY3, RAPGEF5, FBXW2, SKIL, PPM1B, NT5C2, C2CD5, SGMS1,
ZNF514, REV1, ZNF782, PLA2G12A, TSPAN12, ATG5, NUP58, CAND1, ZNF12, ARFGEF2, PAFAH1B1, WASHC4, FNTA, RAPGEF2, ODR4, PDS5A, AGO3, QTRT2, TBCK, ARHGEF12, MFN1, DICER1, PAXBP1, PAN3, USP12

Transcription factor: ZNF587 (zinc finger protein 587)
